Strychnos nux-vomica: curated Gene Ontology annotations
Source: UniProt-GOA
Evidence codes: IDA direct assay

cytoplasm (cellular component, GO:0005737)
- AT (17,18-epoxy-17-hydroxycur-19-ene N-malonyltransferase): located in, IDA PMID:35794473

alkaloid biosynthetic process (biological process, GO:0009821)
- OMT (Strychnine O-methyltransferase): involved in, IDA PMID:35794473
- 11H (Strychnine-11-hydroxylase): involved in, IDA PMID:35794473
- NS1 (Norfluorocurarine synthase 1): involved in, IDA PMID:35794473
- 10H (Strychnine-10-hydroxylase): involved in, IDA PMID:35794473
- NO (Norfluorocurarine oxidase): involved in, IDA PMID:35794473
- GO (Geissoschizine oxidase): involved in, IDA PMID:35794473
- NS2 (Norfluorocurarine synthase 2): involved in, IDA PMID:35794473
- AT: involved in, IDA PMID:35794473
- WS (18-hydroxynorfluorocurarine reductase): involved in, IDA PMID:35794473

O-methyltransferase activity (molecular function, GO:0008171)
- OMT: enables, IDA PMID:35794473

acetyltransferase activity (molecular function, GO:0016407)
- AT: enables, IDA PMID:35794473

alcohol dehydrogenase (NAD+) activity (molecular function, GO:0004022)
- WS: enables, IDA PMID:35794473

hydrolase activity (molecular function, GO:0016787)
- NS1: enables, IDA PMID:35794473
- NS2: enables, IDA PMID:35794473

monooxygenase activity (molecular function, GO:0004497)
- 11H: enables, IDA PMID:35794473
- 10H: enables, IDA PMID:35794473
- NO: enables, IDA PMID:35794473
- GO: enables, IDA PMID:35794473
